Organism: Homo sapiens
Source: Alliance of Genome Resources disease annotations
Evidence codes: IAGP association of genotype and phenotype

Associated genes (1):
- LGI1 (leucine rich glioma inactivated 1): implicated, IAGP

Disease: developmental and epileptic encephalopathy 121
A developmental and epileptic encephalopathy that is characterized by neonatal- or infantile-onset epilepsy, global developmental delay or intellectual disability, and death in infancy, childhood, or early adulthood and that has material basis in homozygous mutation in the LGI1 gene on chromosome 10q23.
Identifier: DOID:0051090
Synonyms: DEE121
Parent terms: is a autosomal recessive disease; is a developmental and epileptic encephalopathy
